Organism: Danio rerio
Source: Gene Ontology annotations
Aspect: biological process
Evidence codes: IEA electronic annotation; ISS sequence or structural similarity

Genes annotated directly (2):
- atg4b (autophagy related 4B, cysteine peptidase): involved in, ISS
- atg16l1 (autophagy related 16 like 1): involved in, IEA

Further genes annotated to more specific terms (6):
snx30, atg5, atg9b, atg13, atg4da, snx7

GO term: microautophagy
A type of autophagy where cytosolic components are ingested by late endosomes, lysosomes or yeast-type lytic vacuoles by direct invagination of the compartment membrane without prior sequestration into an autophagosome. The engulfing membranes fuse, resulting in the lysosomal delivery of the cargo wrapped in a single membrane derived from the invaginated lysosomal membrane.
Identifier: GO:0016237
Parent terms: is a autophagy
Child terms with annotated genes: piecemeal microautophagy of the nucleus (7)
